# WAY-356814

Organism: Homo sapiens
Source: Probes & Drugs

Targets (5):
- KMT2A (lysine methyltransferase 2A): biochemical pActivity 4.4
- FFP: biochemical pActivity 4.05
- SLC6A7 (solute carrier family 6 member 7): cellular pActivity 5.83
- MEN1 (menin 1): biochemical pActivity 4.4
- POLB (DNA polymerase beta): biochemical pActivity 5.4
